Organism: Bos taurus
Source: Gene Ontology annotations
Aspect: biological process
Evidence codes: IBA biological aspect of ancestor; IEA electronic annotation; IMP mutant phenotype; ISS sequence or structural similarity

Genes annotated directly (4):
- AURKB (aurora kinase B): involved in, IMP PMID:22422861; IMP PMID:24814515
- MITD1 (microtubule interacting and trafficking domain containing 1): involved in, IBA; IEA
- CEP55 (centrosomal protein 55): involved in, IBA; IEA
- KIF20A (kinesin family member 20A): involved in, ISS

Genes annotated directly: involved in, IEA (12):
CHMP4A, ZFYVE19, CHMP4C, CHMP1B, CHMP5, IST1, CHMP6, MTMR4, VPS4B, VPS4A, CHMP3, MTMR3

GO term: midbody abscission
The process by which the midbody, the cytoplasmic bridge that connects the two prospective daughter cells, is severed at the end of mitotic cytokinesis, resulting in two separate daughter cells.
Identifier: GO:0061952
Synonyms: cell separation during cytokinesis; cytokinetic abscission
Parent terms: is a membrane organization; is a mitotic cytokinetic process
